# THAP11

Organism: Homo sapiens
Source: Enrichr library Transcription Factor PPIs
Set type: proteins that physically interact with the named protein or belong to its complex

Genes (13):
CASP3, THAP7, HDAC3, HCFC1, CTBP1, UBD, TPX2, ECT2, HDAC1, SIN3A, UBC, SRSF11, ZWINT
